Organism: Rattus norvegicus
Source: Gene Ontology annotations
Aspect: biological process
Evidence codes: IDA direct assay; ISO sequence orthology

Genes annotated directly (2):
- Cyp1a1 (cytochrome P450, family 1, subfamily a, polypeptide 1): involved in, IDA PMID:18057719
- Ugt1a1 (UDP glucuronosyltransferase family 1 member A1): involved in, IDA PMID:8806713; ISO

Genes annotated directly: involved in, ISO (5):
Sult1a1, Sult1b1, Ugt1a2, Ugt1a8, Ugt1a9

Further genes annotated to more specific terms (5):
Ugt1a6a, Ugt1a5, Ugt1a3, Lct, Ugt1a7c

GO term: flavonoid metabolic process
The chemical reactions and pathways involving flavonoids, a group of water-soluble phenolic derivatives containing a flavan skeleton including flavones, flavonols and flavanoids, and anthocyanins.
Identifier: GO:0009812
Synonyms: flavonoid metabolism
Parent terms: is a metabolic process
Child terms with annotated genes: flavonoid catabolic process (1); flavone metabolic process (9)
